Set: SPLICEOSOMAL SNRNP COMPLEX
Species: Homo sapiens
Database: Enrichr library COMPARTMENTS Curated 2025
Set type: proteins located in a subcellular compartment
Resource: https://compartments.jensenlab.org/Search

Genes (63):
- AAR2 (AAR2 splicing factor)
- BUD13 (BUD13 spliceosome associated protein)
- CD2BP2 (CD2 cytoplasmic tail binding protein 2)
- DDX23 (DEAD-box helicase 23)
- DDX39B (DExD-box helicase 39B)
- DDX46 (DEAD-box helicase 46)
- EFTUD2 (elongation factor Tu GTP binding domain containing 2)
- HTATSF1 (HIV-1 Tat specific factor 1)
- LSM2 (LSM2 homolog, U6 small nuclear RNA and mRNA degradation associated)
- LSM3 (LSM3 homolog, U6 small nuclear RNA and mRNA degradation associated)
- LSM4 (LSM4 homolog, U6 small nuclear RNA and mRNA degradation associated)
- LSM5 (LSM5 homolog, U6 small nuclear RNA and mRNA degradation associated)
- LSM6 (LSM6 homolog, U6 small nuclear RNA and mRNA degradation associated)
- LSM7 (LSM7 homolog, U6 small nuclear RNA and mRNA degradation associated)
- LSM8 (LSM8 homolog, U6 small nuclear RNA associated)
- LUC7L (LUC7 like)
- LUC7L2 (LUC7 like 2, pre-mRNA splicing factor)
- LUC7L3 (LUC7 like 3 pre-mRNA splicing factor)
- PHF5A (PHD finger protein 5A)
- PPIH (peptidylprolyl isomerase H)
- PRPF18 (pre-mRNA processing factor 18)
- PRPF3 (pre-mRNA processing factor 3)
- PRPF31 (pre-mRNA processing factor 31)
- PRPF39 (pre-mRNA processing factor 39)
- PRPF4 (pre-mRNA splicing tri-snRNP complex factor PRPF4)
- PRPF40A (pre-mRNA processing factor 40A)
- PRPF40B (pre-mRNA processing factor 40B)
- PRPF6 (pre-mRNA processing factor 6)
- PRPF8 (pre-mRNA processing factor 8)
- RBM42 (RNA binding motif protein 42)
- RBMX2 (RNA binding motif protein X-linked 2)
- SART1 (spliceosome associated factor 1, recruiter of U4/U6.U5 tri-snRNP)
- SF3A1 (splicing factor 3a subunit 1)
- SF3A2 (splicing factor 3a subunit 2)
- SF3A3 (splicing factor 3a subunit 3)
- SF3B1 (splicing factor 3b subunit 1)
- SF3B2 (splicing factor 3b subunit 2)
- SF3B3 (splicing factor 3b subunit 3)
- SF3B4 (splicing factor 3b subunit 4)
- SF3B5 (splicing factor 3b subunit 5)
- SF3B6 (splicing factor 3b subunit 6)
- SNIP1 (Smad nuclear interacting protein 1)
- SNRNP200 (small nuclear ribonucleoprotein U5 subunit 200)
- SNRNP27 (small nuclear ribonucleoprotein U4/U6.U5 subunit 27)
- SNRNP40 (small nuclear ribonucleoprotein U5 subunit 40)
- SNRNP70 (small nuclear ribonucleoprotein U1 subunit 70)
- SNRPA (small nuclear ribonucleoprotein polypeptide A)
- SNRPA1 (small nuclear ribonucleoprotein polypeptide A')
- SNRPB (small nuclear ribonucleoprotein polypeptides B and B1)
- SNRPB2 (small nuclear ribonucleoprotein polypeptide B2)
- SNRPC (small nuclear ribonucleoprotein polypeptide C)
- SNRPD2 (small nuclear ribonucleoprotein D2 polypeptide)
- SNRPD3 (small nuclear ribonucleoprotein D3 polypeptide)
- SNRPE (small nuclear ribonucleoprotein polypeptide E)
- SNRPF (small nuclear ribonucleoprotein polypeptide F)
- SNRPG (small nuclear ribonucleoprotein polypeptide G)
- SNRPN (small nuclear ribonucleoprotein polypeptide N)
- SNU13 (small nuclear ribonucleoprotein 13)
- TSSC4 (tumor suppressing subtransferable candidate 4)
- TXNL4A (thioredoxin like 4A)
- TXNL4B (thioredoxin like 4B)
- USP39 (ubiquitin specific peptidase 39)
- ZMAT2 (zinc finger matrin-type 2)
